PMC9842507-41417 2022 522 MOESM14 ESM.xlsx-Up Gene Meta-Unnamed 1
Homo sapiens, Enrichr library Rummagene signatures

Study: PMC9842507
Set type: gene sets mined from supplementary tables of open-access papers
Resource: https://rummagene.com/

Labelled up (115):
ACE2 ACHE ADD2 AGFG2 AHSP AK8 ALAD ALAS2 APC2 AQP1 ARG1 ARHGAP23 ARMC9 ARPP21 ART4 ATF5 BTG2 CA1 CAPN5 CAT CD36 CD40LG CELA2A CELA2B CITED4
CLIC3 COL18A1 CRB2 CREB3L3 CRYBG1 CTSE CYP3A5 DGKB DHRS13 DNAJA4 EDNRB ELF3 ENPP2 EPB42 EPOR ERMAP ESPN FAM110D FAM178B FAXDC2 FHDC1 FN3K FXYD3 GLRX GP1BB
GPT GRHL3 GYPA GYPB GYPE HBB HBD HBZ HEMGN HES2 HLA-DQA1 HLA-DQA2 HMBS HSPA12B IRF6 KIT KLHDC8A KRT13 LGALS3 LOXL4 LRRC7 LTBP1 MAMLD1 MFSD2B MGST3
MIMS2 MYO5B NHLRC4 PHOSPHO1 PIGQ PLLP POU3F2 PPOX PRDX2 REPS2 RFESD RNASE1 RTBDN SDC4 SEC14L3 SGK1 SLC16A9 SLC25A21 SLC38A5 SLC4A1 SMIM5 SNX22 SOWAHC SPNS2 SPTA1
SQOR ST6GALNAC2 TAX1BP3 TFRC TLCD4 TMEM184A TMEM72 TNFRSF19 TRIB2 TRIM29 TRIM68 TSPAN17 TTLL11 TUBB1 ZDHHC14
